Set: GOBP_STOMACH_DEVELOPMENT
Species: Mus musculus
Database: MSigDB 2026.2.Mm, GO biological process
Description: stomach development
Exact source: GO:0062094

Members (5):
- Hes1 (hes family bHLH transcription factor 1)
- Ext1 (exostosin glycosyltransferase 1)
- Nphp3 (nephronophthisis 3 (adolescent))
- Ascl1 (achaete-scute family bHLH transcription factor 1)
- Kcnq1 (potassium voltage-gated channel, subfamily Q, member 1)
